Organism: Homo sapiens
Source: Probes & Drugs

Targets (5):
- KCNK5 (potassium two pore domain channel subfamily K member 5): cellular pActivity 4.92
- KCNK3 (potassium two pore domain channel subfamily K member 3): cellular pActivity 7.8
- KCNA5 (potassium voltage-gated channel subfamily A member 5): cellular pActivity 5.92
- KCNK9 (potassium two pore domain channel subfamily K member 9): cellular pActivity 6.83
- KCNK17 (potassium two pore domain channel subfamily K member 17): cellular pActivity 5.09

Compound: A1899
